Organism: Mus musculus
Source: miEAA, GO Annotations indirect mature

microRNAs (58):
mmu-miR-129-2-3p, mmu-miR-1195, mmu-miR-669f-3p, mmu-miR-466e-3p, mmu-miR-883b-5p, mmu-miR-297b-3p, mmu-miR-466p-5p, mmu-miR-5135, mmu-miR-298-5p, mmu-miR-5119, mmu-miR-466n-3p, mmu-miR-340-5p, mmu-miR-467f, mmu-miR-743a-3p, mmu-let-7b-5p, mmu-miR-1187, mmu-miR-223-3p, mmu-miR-541-5p, mmu-miR-669m-3p, mmu-miR-17-5p, mmu-miR-26a-5p, mmu-miR-425-5p, mmu-miR-671-5p, mmu-miR-34b-5p, mmu-miR-149-5p,
mmu-miR-466f-3p, mmu-miR-669d-5p, mmu-miR-15a-5p, mmu-miR-467g, mmu-miR-216a-5p, mmu-miR-466a-5p, mmu-miR-301b-3p, mmu-miR-181a-5p, mmu-miR-451a, mmu-miR-297a-5p, mmu-miR-466a-3p, mmu-miR-1199-5p, mmu-miR-466i-5p, mmu-miR-30e-5p, mmu-miR-7b-5p, mmu-miR-466l-5p, mmu-miR-466k, mmu-miR-9-5p, mmu-miR-466e-5p, mmu-miR-324-3p, mmu-miR-129-1-3p, mmu-miR-24-3p, mmu-miR-466d-5p, mmu-miR-3089-5p, mmu-miR-3071-5p,
mmu-miR-490-3p, mmu-miR-709, mmu-miR-495-3p, mmu-miR-1192, mmu-miR-9-3p, mmu-miR-743b-3p, mmu-miR-466d-3p, mmu-miR-1197-3p

microRNA set: voltage-gated sodium channel complex (GO:0001518)
